GO term: second spliceosomal transesterification activity
Species: Sus scrofa
Database: Gene Ontology annotations
Description: Catalysis of the second transesterification reaction of spliceosomal mRNA splicing. Ligation of the two exons occurs via a transesterification reaction where the free 3'-hydroxyl group of the 5' exon is the nucleophile attacking the 3' splice site. Non-expressed sequences are now detached from the exons. In cis splicing, the intron is in a lariat structure.
Identifier: GO:0000386
Parent terms: is a catalytic activity, acting on RNA
Aspect: molecular function
Evidence codes: IEA electronic annotation

Genes annotated directly (1):
- SLU7 (SLU7 homolog, splicing factor): enables, IEA
